GO term: phospholipase C-activating G protein-coupled receptor signaling pathway
Species: Bos taurus
Database: Gene Ontology annotations
Description: A G protein-coupled receptor signaling pathway in which the signal is transmitted via the activation of phospholipase C (PLC) and a subsequent increase in the intracellular concentration of inositol trisphosphate (IP3) and diacylglycerol (DAG). IP3 regulates the opening of calcium channels in intracellular calcium store, leading to the release of calcium into the cytosol. Calcium and DAG activate protein kinase C (PKC), which in turn activates downstream effectors.
Identifier: GO:0007200
Synonyms: G protein signaling, coupled to IP3 second messenger (phospholipase C activating); G protein signalling, coupled to IP3 second messenger (phospholipase C activating); G-protein coupled receptor signaling pathway coupled to IP3 second messenger; G-protein signaling, coupled to IP3 second messenger (phospholipase C activating); G-protein signalling, coupled to IP3 second messenger (phospholipase C activating); phospholipase C-activating G-protein coupled receptor signaling pathway
Parent terms: is a G protein-coupled receptor signaling pathway
Child terms with annotated genes: phospholipase C-activating G protein-coupled glutamate receptor signaling pathway (2); phospholipase C-activating G protein-coupled acetylcholine receptor signaling pathway (3); phospholipase C-activating serotonin receptor signaling pathway (5); phospholipase C-activating tachykinin receptor signaling pathway (4); phospholipase C-activating dopamine receptor signaling pathway (4); phospholipase C-activating adrenergic receptor signaling pathway (1); phospholipase C-activating angiotensin-activated signaling pathway (3); phospholipase C-activating endothelin receptor signaling pathway (1)
Aspect: biological process
Evidence codes: IBA biological aspect of ancestor; IEA electronic annotation; ISS sequence or structural similarity

Genes annotated directly (7):
- P2RY1 (purinergic receptor P2Y1): involved in, IEA; ISS; IBA
- NPS (neuropeptide S): involved in, IEA; ISS
- OXTR (oxytocin receptor): involved in, ISS; IEA
- CASR (calcium sensing receptor): involved in, ISS; IEA
- WNT5A (Wnt family member 5A): involved in, ISS; IEA
- TGM2 (transglutaminase 2): involved in, IEA; ISS; IBA
- F2R (coagulation factor II thrombin receptor): involved in, ISS; IBA; IEA

Genes annotated directly: involved in, IBA (12):
- ADRA1D (adrenoceptor alpha 1D)
- PRKD3 (protein kinase D3)
- ITPR3 (inositol 1,4,5-trisphosphate receptor type 3)
- CCKBR (cholecystokinin B receptor)
- PTGER3 (prostaglandin E receptor 3)
- GPR139 (G protein-coupled receptor 139)
- CMKLR1 (chemerin chemokine-like receptor 1)
- TRHR (thyrotropin releasing hormone receptor)
- GPR33 (G protein-coupled receptor 33)
- NMUR2 (neuromedin U receptor 2)
- ITPR2 (inositol 1,4,5-trisphosphate receptor type 2)
- ITPR1 (inositol 1,4,5-trisphosphate receptor type 1)

Genes annotated directly: involved in, IBA; IEA (4):
ADRA1A, ADRA1B, LHCGR, NMUR1

Genes annotated directly: involved in, IEA (43):
- A0AAA9S9T4
- A0AAA9SBU1
- ADGRG1 (adhesion G protein-coupled receptor G1)
- ADGRG2 (adhesion G protein-coupled receptor G2)
- AGTR1 (angiotensin II receptor type 1)
- ANO1 (anoctamin 1)
- AVPR1B (arginine vasopressin receptor 1B)
- CCR3 (C-C motif chemokine receptor 3)
- CX3CR1 (C-X3-C motif chemokine receptor 1)
- DGKA (diacylglycerol kinase alpha)
- DGKB (diacylglycerol kinase beta)
- DGKD (diacylglycerol kinase delta)
- DGKE (diacylglycerol kinase epsilon)
- DGKG (diacylglycerol kinase gamma)
- DGKH (diacylglycerol kinase eta)
- DGKI (diacylglycerol kinase iota)
- DGKK (diacylglycerol kinase kappa)
- DGKQ (diacylglycerol kinase theta)
- DGKZ (diacylglycerol kinase zeta)
- GNA11 (G protein subunit alpha 11)
- GNAQ (G protein subunit alpha q)
- GNG13 (G protein subunit gamma 13)
- GPR157 (G protein-coupled receptor 157)
- GPR4 (G protein-coupled receptor 4)
- GPR55 (G protein-coupled receptor 55)
- GPR83 (G protein-coupled receptor 83)
- GRM1 (glutamate metabotropic receptor 1)
- GRPR (gastrin releasing peptide receptor)
- HCRTR1 (hypocretin receptor 1)
- MC1R (melanocortin 1 receptor)
- MCHR1 (melanin concentrating hormone receptor 1)
- MCHR2 (melanin concentrating hormone receptor 2)
- ORAI1 (ORAI calcium release-activated calcium modulator 1)
- P2RY2 (purinergic receptor P2Y2)
- PLCB2 (phospholipase C beta 2)
- PLCE1 (phospholipase C epsilon 1)
- PLCH2 (phospholipase C eta 2)
- PLEK (pleckstrin)
- PRKCG (protein kinase C gamma)
- PTAFR (platelet activating factor receptor)
- PTH1R (parathyroid hormone 1 receptor)
- SELE (selectin E)
- TAAR1 (trace amine associated receptor 1)

Genes annotated directly: involved in, ISS (5):
- ESR1 (estrogen receptor 1)
- GPR68 (G protein-coupled receptor 68)
- OPRK1 (opioid receptor kappa 1)
- OPRM1 (opioid receptor mu 1)
- RASGRP4 (RAS guanyl releasing protein 4)

Further genes annotated to more specific terms (15):
- ADRA2A (adrenoceptor alpha 2A)
- HTR1B (5-hydroxytryptamine receptor 1B)
- HTR2A (5-hydroxytryptamine receptor 2A)
- MAS1 (MAS1 proto-oncogene, G protein-coupled receptor)
- HTR2B (5-hydroxytryptamine receptor 2B)
- TACR3 (tachykinin receptor 3)
- GNA15 (G protein subunit alpha 15)
- GRM5 (glutamate metabotropic receptor 5)
- GNA14 (G protein subunit alpha 14)
- TACR2 (tachykinin receptor 2)
- PLCB4 (phospholipase C beta 4)
- PRKCB (protein kinase C beta)
- TAC3 (tachykinin precursor 3)
- ACTN2 (actinin alpha 2)
- DRD4 (dopamine receptor D4)
